Organism: Homo sapiens
Source: ChEA3 tissue library, muscle
Content: genes co-expressed with the factor in samples of this tissue

Co-expressed genes (300):
DMRTA2, MAGEB1, PRDM12, CYP27B1, NTN5, IGLJ2, ZNF861P, BPIFB4, CCDC154, BPIFB3, MAGEC1, TRAJ49, TRBV20-1, DRGX, RP11-342M3.2, RP4-668E10.2, LRRC10B, VENTXP5, SHMT2, SOHLH1, RP11-692C24.3, NKX2-4, OLIG2, TP73, MROH3P,
RP11-655G22.2, CDK4, RP11-320N7.1, PADI3, SPOCK3, C1orf94, CTDSP2, MARS1, POU4F1, LA16C-349E11.1, ZBTB39, TOP3A, OS9, DCX, MARCHF9, TRAJ35, E2F2, GLI1, RP11-546B8.6, PVALEF, HHIPL2, UCN3, SKP2, RP11-715L17.1, CELA2B,
CMTM2, ALK, SLC26A10P, PARP1, LMX1B, BLM, NPIPB1P, MNX1, METTL1, RRP1B, KCNC1, TSPAN31, RP11-551L14.7, RP11-2G1.2, CBX2, MYBL2, PIP4K2C, OPRD1, RFC3, HMGN2, ASF1B, OTX1, NCAPD3, ESPL1, NCAPG2,
LBR, CDC25A, DHFR, TROAP, ANKRD34B, ERCC6L, FANCI, GS1-590J6.2, NDST4, HTR3E, UBE2C, RP11-746P2.3, HNRNPA2B1, TPRX1P1, SCML2, MSH2, E2F1, RAD54L, ZIC2, FGFR4, ZDHHC22, B4GALNT1, ZIM2, TICRR, GTSE1,
CSE1L, USP1, DDX12P, ZIC5, RRM2, NMU, HOXD13, RPS2, LACTBL1, SP9, CXorf65, NKRF, RFC5, NUP205, MAD2L1, TUBA1B, UPF3B, RP11-262H14.5, MCM4, EXO1, NKX2-8, FOXM1, GINS1, NCAPD2, GRID2IP,
MCM2, CDC7, BARHL2, NCAPH, TOP2A, SPAG5, CDCA5, ZBTB33, RNASEH2A, FANCA, CRYGD, PKMYT1, TACC3, RPS4X, BCOR, JAKMIP2, FOXB1, CDC45, SMC4, MAGEB18, NEMP1, CKMT1B, HNRNPA1, KIF4A, PKN3,
NUSAP1, DTL, FBL, SLAIN1, PDX1, KIF18B, ZWINT, GFI1, KLRG2, SMC1A, PRPSAP2, DSN1, HMGB1, DLX4, CHTF18, RUMY4, RCC2, FOXG1, CDC6, TIMELESS, NUP85, MCM10, LMNB1, SPATA31C2, MAP7D2,
RUMY1, IRS4, HDAC1, C21orf58, INCENP, CTD-2318O12.1, TBCD, DTX3, SPDYC, NKX2-2, PLAC1, RP5-862P8.2, CKMT1A, RBM11, MCM6, NKX2-1, DDX11, PASK, EYA2, CDK2, FUT2BP, RADX, RP6-24A23.6, SFTA3, F12,
CCT4, FBXO5, SUZ12, PRDM13, PEG3, MAGEB2, MCM7, TTF2, RP11-599J14.2, GLA, LMTK1, BIRC5, AURKA, GNG13, PCNA, EN2, GBX2, FOXRED2, MIS18A, FOXC1, RFC2, RUMY2, RP11-22B23.1, FANCD2, PAICS,
HMX2, HNRNPD, CDT1, DMBX1, RECQL4, XRCC6, RNF138, UTF1, RAD51AP1, NUP160, BORA, TOPBP1, CIP2A, PABIR2, TCOF1, HAUS6, CTD-2343P13.1, POLA2, TSFM, CARMIL3, MCM3, NUP155, FANCG, MGAT5B, CDK1,
POLE, FBXO41, FEN1, EIF4A3, SASS6, HMGN2P6, GRK6, RPL7A, CCNE2, FMR1, RPL4, NASP, RPL36A, TMPO, SSRP1, MSH6, BEX5, DNA2, MZT1, PRC1, LAS1L, CAMKV, GLO1, H2BW1, NDC1,
BRCA1, KIFC1, KIF22, TMSB15A, HNRNPA3, NELFCD, NUP210, RP11-819M15.2, CSNK1E, OTUD3, FIGNL1, DONSON, LIG1, CENPO, RNF40, NUCKS1, RBBP4, SNRPB, EDARADD, CASP2, CENPH, RBBP7, RRM1, SRSF2, XPO1

Transcription factor: TLX3 (T cell leukemia homeobox 3)
